Phenotype: peptidylglycine monooxygenase activity
Species: Danio rerio
Database: ZFIN single-gene phenotypes, by affected structure or process
Description: Catalysis of the reaction: peptidyl-glycine + ascorbate + O2 = peptidyl(2-hydroxyglycine) + dehydroascorbate + H2O.
Identifier: GO:0004504
Synonyms: peptidylglycine 2-hydroxylase activity
Parent terms: is a oxidoreductase activity, acting on paired donors, with incorporation or reduction of molecular oxygen, reduced ascorbate as one donor, and incorporation of one atom of oxygen
Aspect: molecular function

Genes whose perturbation gives this phenotype (1):
- pam (peptidylglycine alpha-amidating monooxygenase): (disrupted) pam<mbg5/mbg5> ZDB-PUB-180316-2
